Organism: Homo sapiens
Source: Harmonizome dataset Pathway Commons Protein-Protein Interactions
Set type: interacting protein
Association: protein-protein associations from low-throughput or high-throughput protein-protein interaction data
Measurement: association by data aggregation

Genes (6):
PRKCA, CALM1, GOLGA2, PSME3, PRKACA, ELAVL1

Set: ITPKB
inositol-trisphosphate 3-kinase B. The protein encoded by this protein regulates inositol phosphate metabolism by phosphorylation of second messenger inositol 1,4,5-trisphosphate to Ins(1,3,4,5)P4. The activity of this encoded protein is responsible for regulating the levels of a large number of inositol polyphosphates that are important in cellular signaling. Both calcium/calmodulin and protein phosphorylation mechanisms control its activity. [provided by RefSeq, Jul 2008] (NCBI Entrez Gene Database, 3707)
Link: http://www.ncbi.nlm.nih.gov/gene/3707
